# thyrotoxicosis

Organism: Mus musculus
Source: Alliance of Genome Resources disease annotations
Evidence codes: IEA electronic annotation

A thyroid gland disease that is characterized by excess thyroid hormone.

Associated genes (2):
- Il10 (interleukin 10): marker via orthology, IEA based on Il10 (Rno)
- mt-Cytb (cytochrome b, mitochondrial): marker via orthology, IEA based on Mt-cyb (Rno)

Identifier: DOID:7997
Synonyms: thyrotoxicoses
Parent terms: is a hyperthyroidism
